Organism: Homo sapiens
Source: Harmonizome dataset DisGeNET Gene-Phenotype Associations
Set type: phenotype
Association: gene-phenotype associations curated from genetic association studies
Measurement: genetic association by data aggregation from genome-wide association and other genetic association studies

Genes (110):
- ABCA12 (ATP binding cassette subfamily A member 12)
- ALDH18A1 (aldehyde dehydrogenase 18 family member A1)
- ALOX12B (arachidonate 12-lipoxygenase, 12R type)
- ALOXE3 (arachidonate epidermal lipoxygenase 3)
- ARHGAP31 (Rho GTPase activating protein 31)
- ATP6V0A2 (ATPase H+ transporting V0 subunit a2)
- ATP6V1A (ATPase H+ transporting V1 subunit A)
- ATP6V1E1 (ATPase H+ transporting V1 subunit E1)
- ATP7A (ATPase copper transporting alpha)
- B3GALT6 (beta-1,3-galactosyltransferase 6)
- BCORL1 (BCL6 corepressor like 1)
- BCS1L (BCS1 ubiquinol-cytochrome c reductase complex chaperone)
- BRAF (B-Raf proto-oncogene, serine/threonine kinase)
- BRCA1 (BRCA1 DNA repair associated)
- BRF1 (BRF1 general transcription factor IIIB subunit)
- CACNA1G (calcium voltage-gated channel subunit alpha1 G)
- CBL (Cbl proto-oncogene)
- CDH1 (cadherin 1)
- CTC1 (CST telomere replication complex component 1)
- CYP4F22 (cytochrome P450 family 4 subfamily F member 22)
- DCAF17 (DDB1 and CUL4 associated factor 17)
- DKC1 (dyskerin pseudouridine synthase 1)
- DLL4 (delta like canonical Notch ligand 4)
- DNAJC21 (DnaJ heat shock protein family (Hsp40) member C21)
- DOCK6 (dedicator of cytokinesis 6)
- EDARADD (EDAR associated via death domain)
- EOGT (EGF domain specific O-linked N-acetylglucosamine transferase)
- ERCC2 (ERCC excision repair 2, TFIIH core complex helicase subunit)
- ERCC6 (ERCC excision repair 6, chromatin remodeling factor)
- ERCC8 (ERCC excision repair 8, CSA ubiquitin ligase complex subunit)
- ESCO2 (establishment of sister chromatid cohesion N-acetyltransferase 2)
- EXOSC2 (exosome component 2)
- EXT2 (exostosin glycosyltransferase 2)
- EZH2 (enhancer of zeste 2 polycomb repressive complex 2 subunit)
- FRMD4A (FERM domain containing 4A)
- GATAD2B (GATA zinc finger domain containing 2B)
- GJA1 (gap junction protein alpha 1)
- GJB2 (gap junction protein beta 2)
- GJB6 (gap junction protein beta 6)
- HPD (4-hydroxyphenylpyruvate dioxygenase)
- HRAS (HRas proto-oncogene, GTPase)
- HSPA9 (heat shock protein family A (Hsp70) member 9)
- IFT122 (intraflagellar transport 122)
- IFT43 (intraflagellar transport 43)
- IFT52 (intraflagellar transport 52)
- IKBKG (inhibitor of nuclear factor kappa B kinase regulatory subunit gamma)
- KCTD1 (potassium channel tetramerization domain containing 1)
- KIFBP (kinesin family binding protein)
- KRAS (KRas proto-oncogene, GTPase)
- KRT71 (keratin 71)
- LIPN (lipase family member N)
- LMNA (lamin A/C)
- MAP2K1 (mitogen-activated protein kinase kinase 1)
- MAP2K2 (mitogen-activated protein kinase kinase 2)
- MED12 (mediator complex subunit 12)
- MED25 (mediator complex subunit 25)
- MPLKIP (M-phase specific PLK1 interacting protein)
- MSX1 (msh homeobox 1)
- NECTIN1 (nectin cell adhesion molecule 1)
- NFKBIA (NFKB inhibitor alpha)
- NHP2 (NHP2 ribonucleoprotein)
- NIPAL4 (NIPA like domain containing 4)
- NOP10 (NOP10 ribonucleoprotein)
- NOTCH1 (notch receptor 1)
- NRAS (NRAS proto-oncogene, GTPase)
- OFD1 (OFD1 centriole and centriolar satellite protein)
- PARN (poly(A)-specific ribonuclease)
- PDGFRB (platelet derived growth factor receptor beta)
- PHF6 (PHD finger protein 6)
- PIGL (phosphatidylinositol glycan anchor biosynthesis class L)
- PIGQ (phosphatidylinositol glycan anchor biosynthesis class Q)
- PNPLA6 (patatin like domain 6, lysophospholipase)
- POC1A (POC1 centriolar protein A)
- PORCN (porcupine O-acyltransferase)
- PPP1CB (protein phosphatase 1 catalytic subunit beta)
- PPP1R15B (protein phosphatase 1 regulatory subunit 15B)
- PQBP1 (polyglutamine binding protein 1)
- PTDSS1 (phosphatidylserine synthase 1)
- PYCR1 (pyrroline-5-carboxylate reductase 1)
- RBPJ (recombination signal binding protein for immunoglobulin kappa J region)
- RECQL4 (RecQ like helicase 4)
- RIN2 (Ras and Rab interactor 2)
- RNF113A (ring finger protein 113A)
- RTEL1 (regulator of telomere elongation helicase 1)
- SATB2 (SATB homeobox 2)
- SDR9C7 (short chain dehydrogenase/reductase family 9C member 7)
- SEC23A (SEC23 homolog A, COPII component)
- SKIC2 (SKI2 subunit of superkiller complex)
- SKIC3 (SKI3 subunit of superkiller complex)
- SLC25A24 (solute carrier family 25 member 24)
- SLC7A7 (solute carrier family 7 member 7)
- SMAD4 (SMAD family member 4)
- SMARCA2 (SWI/SNF related BAF chromatin remodeling complex subunit ATPase 2)
- ST14 (ST14 transmembrane serine protease matriptase)
- SULT2B1 (sulfotransferase family 2B member 1)
- TERT (telomerase reverse transcriptase)
- TGM1 (transglutaminase 1)
- TINF2 (TERF1 interacting nuclear factor 2)
- TP63 (tumor protein p63)
- TRPS1 (transcriptional repressor GATA binding 1)
- TTC7A (tetratricopeptide repeat domain 7A)
- TWIST2 (twist family bHLH transcription factor 2)
- UBE3B (ubiquitin protein ligase E3B)
- USB1 (U6 snRNA biogenesis phosphodiesterase 1)
- WDR19 (WD repeat domain 19)
- WDR35 (WD repeat domain 35)
- WNT10A (Wnt family member 10A)
- WRAP53 (WD repeat containing antisense to TP53)
- XRCC4 (X-ray repair cross complementing 4)
- ZMPSTE24 (zinc metallopeptidase STE24)

Set: Sparse Hair
Reduced density of hairs. (Human Phenotype Ontology, HP_0008070)
Link: https://www.disgenet.org/browser/0/1/0/C1837770
